Organism: Homo sapiens
Source: miEAA, miRTarBase mature

microRNAs (3):
- hsa-let-7b-5p
- hsa-miR-16-5p
- hsa-miR-26b-5p

microRNA set: NARS2
